Organism: Mus musculus
Source: miEAA, GO Annotations indirect mature

microRNAs (4):
- mmu-miR-155-5p
- mmu-miR-223-3p
- mmu-miR-5101
- mmu-miR-205-5p

microRNA set: response to platelet-derived growth factor (GO:0036119)
